Organism: Mus musculus
Source: MouseCyc, ConsensusPathDB

Genes (5):
Glb1, Glb1l3, Gm1110, Lct, Glb1l2

Pathway: lactose degradation III
